Organism: Mus musculus (genes given as human orthologs)
Source: Harmonizome dataset Allen Brain Atlas Adult Mouse Brain Tissue Gene Expression Profiles
Set type: tissue
Association: gene-tissue associations by differential expression of gene across tissues
Measurement: gene expression by in situ hybridization

High expression (774):
RARRES1, NKIRAS2, LZIC, CTH, PAQR3, HES2, CYB561A3, PINX1, PMS2, GRIN1, YWHAZ, HOXC6, ZNF24, CBY2, LY75, PHKG1, F11, MTHFD2, TPRKB, TAT, TAS1R3, TBC1D5, SLC12A8, HOXB6, AQP9,
GPX5, KCNIP1, SLC4A8, METRNL, MOS, PPEF1, HMGCLL1, CRLF2, MRPL39, SLX4, MAGEA11, DYNLT2B, GABRA2, CYP26B1, LOC101928991, AAAS, ZNF502, SRPRB, PDLIM2, HIKESHI, KDM5D, ASB11, PCDHB2, SCARB1, MIMS1,
GGN, DEPDC7, ZBTB35, ZNF511, SLIRP, CDC42BPB, NAA10, BRICD5, RASEF, SZT2, CD46, PRSS56, EIF5, KBTBD3, DDIT4, COQ3, KLC2, MOSPD3, MYB, BBC3, DENND2C, CDCA4, JAG2, SLC5A1, TAPBP,
IL15RA, BRAT1, ASB6, PYGO2, DENR, EFNA3, GMFB, TMT1A, NUDT15, CRISPLD2, VSNL1, AAMDC, ATP2C2, KLK12, TMEM139, VPS41, TFEC, SLC35A5, BCL7B, RIN2, IL21, WEE2, ADCY10, MRPL19, PSIP1,
VARS2, PPHLN1, ASPN, CYBC1, DOP1B, PPP2R5E, MTDH, TGM4, YWHAH, FOLR2, USP31, SEMA4C, MGME1, WDR81, SLC2A6, XKR9, TFRC, RARA, OLFM4, CENPP, MTOR, KARS1, CENPI, SMIM20, FKTN,
WNT1, MC4R, CYP4F8, ERAS, HAO1, TOR1AIP1, STMN3, TSC22D4, CDC5L, MPP1, RHOV, SNPH, SLC12A7, DCUN1D3, ATG14, ANKRD60, FGF20, IL17F, PRSS21, CAPN3, CLHC1, CNDP1, PRRX2, MROH6, PLK1,
KBTBD11, IRF9, LCN10, PCDHA12, SH2D4A, OR11A1, NMU, TGFB1I1, LIPT2, GFUS, WNT2B, CAPNS1, DOK4, NAT10, TRAPPC2L, LSP1, PRLHR, FAM168B, AGBL1, WASHC1, CCDC185, HSCB, SLC22A15, ING1, RIGI,
PFN2, STAT1, IKZF1, E4F1, TULP4, OAS3, TMC4, GAS1, BRD8, ALDH1A2, RGS19, USP51, CA8, DPP9, GPR108, GPR157, KLHL24, FEZ1, STPG3, SMARCA2, CRPPA, OPRK1, VTA1, IFT54, FANCA,
FBXO27, CBY3, MAT1A, PLK3, CRADD, GATA2, WDR31, CTSW, TNFSF14, ZNF251, HDAC2, OARD1, NOD2, GLT1D1, OSGEPL1, BPIFA3, ELAC2, MOB4, RPL35A, CR1L, NFE2L2, COIL, E2F6, ZNF654, ENTPD1,
MPHOSPH9, NR1D1, TAF13, TNNI1, LOC100132146, LRP3, STK10, MLXIPL, EVI2B, CCDC68, ZNF707, ETV3, PAM16, SLC60A2, ZNF326, STXBP1, HLX, FNDC11, PLA2G2D, PCMTD1, CMPK2, CNIH1, TAAR2, MIDEAS, FAM170B,
C21orf91, RASSF7, MAP4K5, KRT76, TRIM56, PIKFYVE, LRRC34, PAPOLA, HDGF, UBALD1, STX11, NAT1, UROS, PKD1L3, GHRH, CFAP298, E2F4, PTPRT, RUSF1, MAP4K4, ITPR3, TIPRL, APOL6, ANKRD33, PBRM1,
DIP2B, PKNOX1, CMTM2, CPLANE2, WNT10B, BCAS2, ENY2, SIT1, CEP57, ARHGEF1, CENPF, ING5, CAPN5, BACE2, RGSL1, PRSS42P, AANAT, ZBTB7C, LRRIQ4, KCNA7, LETMD1, HEMK2, TREX1, IKBKB, NFAM1,
ARAP3, H3C8, DENND5A, HECTD2, ITGAX, MYBL2, DLX3, NRF1, PLAA, PAK4, HMGA1, SLC7A13, DNAI7, GABARAP, PAQR9, LSM1, STAB2, KATNBL1, CCDC47, CAMSAP3, MCM5, DUT, RND1, ATP9B, MS4A6A,
SLC27A4, PODNL1, IHO1, TMEM62, BMAL2, GPR155, CDKN2B, CD22, TMEM114, COL2A1, PAX9, TMEM252, ATP6V1E1, PEX11B, KCNA1, KPNA1, DRC7, ZNF358, GNG3, SIAH2, ARMCX5, SCAND1, USP5, TUBB4A, GLB1L3,
OSTC, RPS19BP1, FBRS, SIGLEC9, VNN1, GNE, INA, METTL24, HARS1, CEP164, DRC3, TRMT10A, METTL14, RSRC1, C10orf71, TTI2, BRDT, PRELID3A, OTOG, ETV6, KRT35, DHX37, KXD1, HOXD9, ADGRF1,
TBC1D15, ABHD12, SPRR1A, PLCD4, SNAP91, WDR89, ATRX, ZBTB1, SEMA4A, DGAT1, SLC2A3, OPTN, ADAMDEC1, SLC38A2, PRKD1, PDPN, GDI2, RSAD2, ESF1, RIPPLY3, OOSP2, FIMP1, MRTO4, KCP, CCR5,
ANGPTL6, QDPR, BCL2L12, LYNX1, PGAP3, RNF208, CDC50A, SPATA13, KCNA3, HELB, RTN2, CASP8AP2, RYR2, MRPS22, ZMPSTE24, KCNS3, HS3ST1, FNBP4, UIMC1, ADM, SLC6A16, TBX15, ETNK1, VDAC3, SNURF,
RERE, OCIAD1, SLC36A4, SLC18A3, GATM, LVRN, KCNA2, NFX1, STAT3, UGP2, ACSL5, ADRM1, WNT16, VSX2, RHOF, DDR1, SNX19, CLN8, FOXD3, MSH6, UGT8, NPDC1, DESI2, PLA2G4D, REEP4,
ST8SIA1, CBLIF, BORCS8, WNT8B, LOC100505478, SMIM23, ADAM9, HELZ, VSIG10L, TRAF2, AGTR1, UNC93A, FECH, G0S2, APLNR, AZIN2, ZNF513, PAK2, ANKRD61, GTF2H4, SLC9A8, B4GALNT2, FAM170A, RPL13A, DMWD,
DNAJC9, SPATC1L, EAF1, SLC16A6, AIF1, TBX10, CPN2, MOAP1, MLXIP, DTL, FAM174A, LCK, ZNF658, ARRDC2, NUDT21, PEX11A, KLHDC2, DOCK8, PCDHGB5, PTPN9, NXF1, HECW1, RNF168, SYNRG, CMTM4,
SLC11A2, TGFB3, HYLS1, CIAO1, SIGMAR1, CLEC14A, RTP1, MYC, NARS1, P2RX3, DNAJB4, MATCAP2, ATF4, GPER1, FASTKD1, TNFRSF12A, RCL1, CHRNA10, MGMT, PPP2R3C, SAT2, TC2N, HS6ST1, TCFL5, LGALS9B,
AMN, TLR5, VRTN, EFCAB7, ZBTB40, NUDT18, ZMYM1, FOXI1, DNTTIP2, CDKN2D, ENTR1, NLRP10, TBC1D2, MPZL3, STN1, NUTF2, HSF5, NTF4, LRRN4, CIMIP2B, HGH1, LIN54, PHOSPHO1, KLHL12, SFR1,
CDKN2AIP, BCAS3, IL12RB1, C3, TNNI3, BRS3, DAP3, RANBP17, SCNN1G, SRARP, KRT12, MPZ, SPO11, APP, PTTG1IP, MYO1F, NPVF, JUN, MCM3AP, PEX14, SPMIP10, VPS35L, MRPS2, SCAMP3, CAMKMT,
CREB3L1, TMEM59L, WRN, MRPS6, NEURL1B, ATP7B, TRIP6, IKBKG, CENPL, TJP3, RWDD3, TCF7L1, STX19, SLC16A4, S100A4, TRIM25, MTF1, PIGZ, TUBB1, PPP2R1B, JUNB, RGS6, EPGN, PLBD2, ATP6AP1,
DND1, TYMS, ESS2, TMEM230, DHDDS, SH2D1B, CCKAR, C5orf47, EEF2, ADCY4, NT5DC1, SAR1B, RBM38, SEC14L4, MTBP, ZNF691, NCAPD2, FLVCR2, PAX4, CER1, CASKIN2, TMED5, HAPSTR1, TRAPPC3, FOXO4,
KCNC4, F2RL2, CMTM3, YWHAQ, CIT, IMPDH1, TSHZ1, LRP12, SPDL1, GARIN2, CDKL4, MBD3L1, PLG, TSHB, ESRP2, PDGFA, SYT13, CMAS, PCSK7, FOXI2, UPF3A, FBXO31, APOA5, LHX4, MARCHF8,
FOXD2, NFIA, WFIKKN1, ERF, PFKFB1, PPP1R3B, VIP, MRM3, SPDYA, AKTIP, PLLP, GRIPAP1, OMG, MRPL37, ANGPTL2, KIFC1, GGT6, RIOK3, ERVFRD-1, MSH4, RNF20, LEPROTL1, PRKDC, C1QL4, SMCR8,
MFSD6, VIL1, PELO, KCNA10, TTC34, WNT4, TBX21, ACO2, C6orf136, SUV39H2, SYT3, NMRAL1, SLC19A2, APAF1, MBP, CALCB, PTPN18, BLMH, KLHL26, BTBD16, SEMA6B, ABCD4, ZNF518A, ARHGEF10, ERMARD,
CDS2, TEKT4, IL17RB, GEMIN5, HSPB2, AARS1, SNRPB2, GNG7, MED8, BMAL1, PIGT, TSC22D1, LIG1, DDX60, NAXE, ST8SIA4, ZNF438, IL33, TMEM43, PRKAA1, TCERG1L, ARID3A, BEND3, ZFP3, GYG1,
ZBTB18, MRPL33, BRME1, HOXA2, BEX3, PDK3, NR1H3, ARL5B, CNDP2, TTC3, RTL8C, THTPA, SERPINB1, NFXL1, B4GALNT3, PHAX, TFAP2A, TYR, MIXL1, GPATCH2L, MTRES1, MYL1, FRMPD1, MAEL, TAS2R38,
C1orf53, HOXB5, TNFRSF10A, CALU, UBIAD1, ZC3HAV1L, ANKRD13C, TAS2R31, PCYT1B, BHMT2, EML1, ABHD11, SLC39A9, UBXN11, MMRN2, HOXB2, JAM2, GALNT5, HSPB1, HSPB7, ZNRD2, MRFAP1, ZNF280C, MLLT11

Low expression (683):
INHA, NADSYN1, EXOSC10, ATAD1, DDB2, CYBB, JPH2, CTSC, SLC26A11, ARHGEF5, MAU2, TYROBP, SPAM1, NAGPA, DCAF13, CD53, PDX1, SETX, CASQ2, PXDN, PCDHGB3, PARP12, SPEF1, SMARCD1, ZNF717,
NME7, RNASE1, SACK1C, SULF2, NDUFAF3, TSNAX, CREG1, SLC6A3, TAB3, NHLH2, SPATS2, CCNJ, NAB1, HACL2, EPB41L2, SDHC, LAMC2, TEX38, SPMAP1, DDO, COMMD3, SH3RF2, MTARC1, BTBD6, ZC3H10,
C7, ANKRD23, TMEM164, OTUD4, ALDH3A2, SPATA2, MYL6B, RPL22, MESP1, NT5C2, CNOT6L, SAMD5, MFAP5, SYDE2, API5, ITPRIPL2, RDH5, UBE2H, ZFAND6, TTC23L, PPIL4, LRP6, OR4D6, SLC66A2, CCDC125,
ESYT2, ATP6V1F, CHD3, CBX7, CA13, PRKRIP1, FLAD1, MAP4K1, MCRIP1, LY86, PCDHGA3, METTL16, PLPP5, ERLEC1, SFSWAP, ARMCX2, MTA1, PMM2, ADIPOQ, STAT6, PRR15, ETFBKMT, PKM, PPP6R1, MMADHC,
ARIH2, AMMECR1L, ACAD10, NT5DC2, MAF1, KLHL28, SUZ12, UNC45A, DOLPP1, ARID4A, FKBP1A, SMAP1, TAGAP, ALDH6A1, TTC24, LURAP1, EXT2, R3HDM2, ZNF644, TRIM6, RSF1, SAYSD1, CLDN19, MLYCD, PLPPR1,
CCNK, SUSD1, APIP, MAST3, TOGARAM2, ATG13, BIRC7, C2CD4C, PCDHGC3, LRP1, HM13, ARMCX3, SPCS1, NUCKS1, LRPAP1, MACROH2A1, PPAT, CLEC18B, TMEM245, SLC16A13, GARRE1, REEP2, SMAD3, CASR, FOXP4,
MAK16, DNAJC4, DGKZ, PSMG3, ADGRA2, CLTRN, LACTB2, TMEM132A, TRIM17, GNL2, PEX7, MEGF6, NPEPPS, KBTBD7, UBR3, NOL4L, P4HA1, SOX18, MCUR1, SYBU, GRIN2C, KDM5B, LPL, EMX2, DERL2,
CHRAC1, MAPK7, MATN4, ELMO2, LYSMD4, MATCAP1, MTFR1L, ADNP2, GRK6, NCOA3, SPINDOC, PNP, NOS2, SP3, FAM20B, GEMIN6, RAPH1, ZNF280D, SYS1, RCBTB1, CEP112, HOXD4, ACAD8, TP53RK, CTSA,
GUCY2F, CES3, ST6GAL2, PRR3, IL22RA1, RPL11, IVNS1ABP, NDEL1, IQCC, LBH, GDPD4, ZNF250, RAC1, ARHGAP20, PSMD14, FEM1B, CILK1, POMGNT1, CXCL12, REL, MYADML2, SPRED1, HPDL, OIT3, SH3D19,
CASP7, SLC25A23, FUCA1, DHRS7B, RPL28, BBS9, LTAP1, PTPDC1, EEF1G, CDCA3, RGS7BP, ANKRD42, VCF1, AWAT2, TNFRSF17, MAT2B, SCYL3, PRR12, RNF19A, TRAM1, GPX8, TMEFF2, RAC3, FAM220A, WDR36,
COCH, DVL1, PPP4R4, DCLRE1C, MYCBPAP, CABP5, CD300E, ARHGEF6, SLMAP, RPS3, TBC1D22A, CREBBP, CMKLR2, NUDC, RNASEK, C7orf25, CCNL1, BPIFB2, TACC3, TMBIM6, TMEM247, KDM3A, FGD5, HSPBP1, GAPVD1,
LANCL3, NUDT3, ILK, FAM180A, ABHD16B, CAMSAP2, FBXL14, XAB2, RARG, SUN1, RNF24, TRPT1, MCMDC2, TUBGCP5, USP4, CRIP3, MPPED2, SH2B1, LZTR1, TM9SF3, VPS26A, TM4SF20, KCTD12, MADD, EMSY,
RRP7A, NDUFS4, SH3BP2, EFCAB5, WHR1, CDK5, NUDT16L1, TBCK, COMMD7, ZEB1, PTBP1, CKAP5, EFNB1, RSPH3, AGR3, XPC, PTPRN2, PIANP, HIPK1, PCNX4, MTMR1, CDC42EP2, AHR, SOX9, ATP13A1,
CDC42SE1, ENOX1, TMCO6, ATP6V0D1, EDEM3, APOLD1, WDR83, PDS5B, CHAC2, EIF4E2, DDX31, YTHDF3, RAD9B, ITPA, SSPN, AGO3, H4C16, KLF15, MCFD2, KLK10, RNF141, DSN1, HNRNPLL, NEDD8, MB21D2,
KCNJ9, GBP4, MFNG, AMZ2, MRPS16, ARCN1, H2BC17, ALCAM, SLC25A42, DCAF12, ACOX1, UBP1, KRT5, TFCP2L1, ZBTB43, PDZRN4, ALKBH4, FBLIM1, ECT2, CHMP7, FSHR, TRIM55, SELENOW, UQCC2, ZNF219,
PYGO1, ACYP1, MAPK4, KRT8, CENPM, ALDH4A1, FOXH1, AP3M2, SERPINA1, KRT82, CCDC28A, HNRNPK, RPL31, DDX41, ST18, TBC1D13, GRID2, AGFG1, IL34, CFAP97, SMC1B, CERT1, RAB24, CUL7, PCMTD2,
MFAP3, RHPN1, ETF1, HCFC2, TM4SF5, ADAMTSL1, SDK2, SHANK3, CPOX, NECTIN2, HAUS5, AGXT, CNNM1, LTBP4, EFHB, CLP1, CNOT10, CDK17, KCND3, CDC23, WLS, EPHA5, ZBTB11, SETDB1, FLCN,
ACADVL, SMAP2, CHCHD5, SPECC1, SRRT, MED27, SFXN3, EXOC3, EPM2AIP1, WNT3A, GABRA1, SKIC8, CPXM2, CTSF, RIPK3, IFT38, SLC39A10, APOH, AKAP1, GLT6D1, POLDIP3, SLC35G6, MGAT4C, GFOD1, MALSU1,
MYO1B, RAB5A, CNOT7, PARP4, ODAM, APH1B, SNX30, PCDHGA4, PSMB4, KCTD17, CLPS, CGAS, PCCA, LPO, PCDHA7, MRPS17, RAP1B, NONO, SORCS3, SNRNP200, CABIN1, GPBP1, ANK3, MLLT3, LNX2,
CALHM2, TRMT2A, FERMT2, FMO1, SDHAF3, CFAP44, ATP5PD, ASPSCR1, SLC46A3, RTL6, FOXO3, RIN1, LOC102723903, MFGE8, PLAGL1, EFNA1, RHOT2, GCA, ACKR5, TAFA3, EDN2, DEPDC1B, TMEM47, TTC5, B3GAT1,
UNC79, GTPBP1, VPS45, GLMN, PCNX1, SLC6A19, TBC1D8, ESAM, FERMT1, TMEM106B, CPS1, SUSD5, TRAFD1, ATXN7L1, RBM12B, NUP214, ARAP2, DNAJC10, ZNF236, ZNF606, NELL2, DR1, RHBDL1, NLGN3, ZNF664,
CD69, TDRD9, C15orf40, ELFN2, TTC8, SSC5D, UBR7, SETD3, FLRT1, ROM1, TRIM44, LEMD2, DENND1A, APBA3, ZRANB3, ATF7IP, TCOF1, TPD52, MXD4, UNKL, UBL7, SAMD7, SUPT4H1, MMP10, CHPF2,
HNRNPL, EDNRB, IFI35, SCNN1A, KBTBD2, SENP6, CDK2AP2, CORO1B, LHPP, RLN1, SETD2, SHTN1, DERL1, YIPF3, OXNAD1, GMEB1, BPIFB4, CLDN17, SFI1, KLHDC3, SLC38A5, DNAJC5B, H2AC25, ENKUR, CGREF1,
SULF1, TNPO2, GAMT, METTL8, WIPF1, PLCL2, OSBPL11, CCDC60, NAGLU, BRK1, NIPAL2, OLFML3, COPG1, ZNF365, CA4, PLEKHA4, EDC4, SNX6, WBP1, ING2, EYA4, ATN1, RASSF10, LOXL3, ELP2,
CYB561, IGFBP4, TAPBPL, GAS7, SUPT5H, PSMD3, SNRNP70, COQ8A, TMED7, SYNGR1, CCL2, CYC1, UBN1, SLC25A19, RPS21, TNRC6C, LRRC38, TRMT44, BNIP5, SEMA3G, UBE2D3, IL1RAP, RETREG2, RPRM, USP46,
AP1M2, CSNK1A1, PXK, PPA2, TMEM175, MRPL27, PDE4DIP, AEBP1, KCNC1, PPRC1, PDZD11, EIF2B1, TCP11L2, CXXC4, BRIP1, TNFSF4, METTL9, PLA2G4F, TMEM108, KCTD11, OAF, EHHADH, BCL7A, TUT7, AK1,
DNAI4, TSKU, KCNIP3, PDLIM5, FARP1, DYRK2, AGO2, KLF2, KATNAL1, GATD1, ACTRT2, NAA40, THYN1, GSK3B, PRP4K, SPG21, DDX24, PCDHGA6, SLC35E4, SIMC1, OR9Q1, HSF1, TMC5, GLB1L2, MRPL38,
SIKE1, TAOK1, FAM133B, ST14, MIEF2, CCNG2, CD37, TRPC3

Gene set: r10 part of ventral parvicellular reticular formation
